# cellular response to interleukin-6

Organism: Bos taurus
Source: Gene Ontology annotations
Aspect: biological process
Evidence codes: IBA biological aspect of ancestor; IEA electronic annotation; ISS sequence or structural similarity

Any process that results in a change in state or activity of a cell (in terms of movement, secretion, enzyme production, gene expression, etc.) as a result of an interleukin-6 stimulus.

Genes annotated directly (6):
- PID1 (phosphotyrosine interaction domain containing 1): involved in, IEA
- PTGIS (prostaglandin I2 synthase): involved in, ISS
- PTPRT (protein tyrosine phosphatase receptor type T): involved in, IEA
- RELA (RELA proto-oncogene, NF-kB subunit): involved in, IEA
- SBNO2 (strawberry notch homolog 2): involved in, IBA; IEA
- ST3GAL6 (ST3 beta-galactoside alpha-2,3-sialyltransferase 6): involved in, ISS; IEA

Further genes annotated to more specific terms (10):
IL6R, CEBPA, IL6, ST18, SRC, FER, STAT3, CTR9, YAP1, IL6ST

Identifier: GO:0071354
Synonyms: cellular response to IL-6
Parent terms: is a response to interleukin-6; is a cellular response to cytokine stimulus
Child terms with annotated genes: interleukin-6-mediated signaling pathway (10)
